# GRHL2 (grainyhead like transcription factor 2)

Organism: Homo sapiens
Source: ChEA3 tissue library, cervix
Content: genes co-expressed with the factor in samples of this tissue

Co-expressed genes (300):
ESRP1, EHF, ANXA8L1, AFAP1L2, ANXA8, KRT19, RIPK4, NTF4, SOX15, ANKRD65, NMNAT2, KCNS1, CRYBG1, CTNND1, CAPN1, IKZF2, TP63, EDARADD, GALNT18, FRMD6, TACSTD2, GALNT14, SPINT2, MDFI, SPINT1,
FAT2, SMC1B, SERPINE1, RAPGEF5, SLC2A9, KRT5, HCG4, SMURF2, P2RY2, LAD1, COL17A1, BLCAP, FAM111A, CAV1, KLF7P1, AL590763.16, CDC50B, GALNT12, KLF7, WNT10A, EPHA1, EFNB1, STON2, CYP4F11, PAK6,
CAV2, SYCP2, CDH1, GCNT1, TJP2, WNT7A, RAB19, SFN, KRT16P6, ATP8B1, ITGA3, CNTNAP3P2, IRX4, INAVA, ACTN1, DGKA, PAX8, F11R, CGB7, SLFN13, SERPINB7, FUT8, GOLT1A, OVOL2, PTPN20,
CDH3, ATP11B, MICAL2, CCND2, DLK2, PPP4R4, RUNX2, IGF2BP2, CAB39, ITGA6, KRT6A, WTAPP1, CXorf49, CXorf49B, ASB2, CBLC, PTPN1, DSC3, PLXNA2, NPBWR1, TMEM40, PROM2, EPCAM, MTSS1, CDC42EP5,
CTAGE8, KLK8, IRF6, IGFBPL1, KIAA1549L, THBD, RAB22A, PDLIM1, GALNT3, VWA2, ALCAM, NIPAL3, SLC16A2, PYGB, BNC1, FOXD1, YWHAZ, TMEM171, SRC, MICALL1, C1orf116, PRIMA1, XDH, TSPAN1, B3GNT3,
KDF1, NECTIN1, CST6, CCK, APCDD1L, FHOD3, GNA15, JAG1, AFAP1L1, ALDH1A3, DLG1, APLN, DLL1, EHHADH, GCK, ARHGAP29, GJB3, ITCH, PHYHIPL, RASAL2, CDS1, BMAL2, ETS1, MBOAT2, HTR7,
GPR68, ATL3, FXYD3, SMOC2, CALM1, YBX2, AXL, KLRG2, INPP4B, MAJIN, ASIC2, SHROOM2, ASAP2, PPP4R1, TMEM125, SACK1B, EMP1, PRSS8, TFCP2L1, TMEM54, GPR39, EGFR, PSMA2P2, NHSL1, BTBD7,
RIN3, EPHB2, C1orf74, USP31, CDC42BPG, PRKCQ, TRNP1, MYO1B, LRRC8C, HSD17B3, CLDN7, KIAA1217, PSMC1P10, PTBP3, TINAGL1, AMOTL1, ARL4C, TPT1P5, ADRB2, LIMK2, GJB6, ITGB4, CGB8, CAMK2N1, GSTP1,
SCGB1A1, PPP1R14C, MAP3K9, NHLRC1, KLHL36, IFFO2, MYH16, FKBP1A, CD2AP, RAB38, STEAP1B, PPARD, MYO5B, BICD2, PEAR1, ARHGEF35, KB-1562D12.2, ABTB3, NGFR, MACROH2A2, F3, NKX1-2, ARHGEF5, SOX9, VSTM2L,
LAMC2, SPIN4, PXN, ZNF185, DLGAP5, CCND1, SERPINA5, TMBIM1, RAPGEF3, YAP1, GPAT2, ACTBL2, KRTAP2-3, MCC, INSYN2B, CDK15, KCNQ5, LRATD2, NDST1, CNTNAP3B, ELK3, ELAVL2, PCLO, ZHX2, ITGB6,
CYP2J2, GRIP1, RYR1, ADGRF4, ZBED2, GINS1, ENTPD3, BCL2L1, GJB5, MARCHF4, TCAM1P, SH3BP1, UBA6, PDP1, SEC14L2, PLPPR5, BBOX1, YWHAB, SH3RF2, PALM2AKAP2, ARF6, CDCA4, ZNF658, STEAP2, ZNF518B,
CKAP2L, TNC, RP11-423H2.1, DOCK9, STEAP1, AC005336.4, LAMB3, RTKN, S100A14, CTCFL, ACTR2, HMGN2P10, TPT1P6, VOPP1, PAK2, ANXA1, ERVMER34-1, ANKRD20A10P, GJB2, PTPRZ1, PSMD2, MAL2, C2CD4D, EVA1A, KRT9
